Gene set: GOMF_MITOGEN_ACTIVATED_PROTEIN_KINASE_BINDING
Species: Homo sapiens
Database: MSigDB 2026.2.Hs, GO molecular function
Description: mitogen-activated protein kinase binding
Exact source: GO:0051019

Members (30):
ABL1 ACE ATF7 CDK5RAP3 DUSP1 DUSP10 DUSP16 DUSP2 GCH1 MAP2K4 MAP2K7 MAPK14 MAPK7 MAPK8IP1 MAPKAPK2 MAPKAPK3 MAPKAPK5 MICAL2 NBR1 NFATC1 PPM1D PRKG2 PRMT1 PTPRJ RPS6KA1
SIRT1 STAU2 TAB1 TNIP1 TPR
